# retina

Organism: Drosophila melanogaster
Source: FlyBase phenotype annotations (phenotypic class, or the anatomical structure affected)
Further genes annotated only to more specific terms: 704

The array of photoreceptors and the cells that support them in a compound eye.

Genes whose perturbation gives this phenotype (188):
- mys: mys<8> PMID:7556924; mys<1> (P-stage, cell autonomous, somatic clone) PMID:39226305
- l(2)k09015a: l(2)k09015a<k09015a> (somatic clone) PMID:21215264
- Balat: Balat<2> (adult stage) PMID:28806173; Balat<mCherry> (adult stage) PMID:28806173; Balat<1> (adult stage) PMID:28806173
- disf (disordered facets): disf<GM5> PMID:1634999
- Vav: Vav<3> (pupal stage, somatic clone) PMID:25813543; Vav<G0147> (pupal stage, somatic clone) PMID:25813543; Vav<2> (pupal stage) PMID:25813543; 4 more
- lqf: lqf<bE25> PMID:9332974; lqf<bE248> PMID:9332974
- usp: usp<3> (somatic clone) PMID:1330482; usp<3> (cell non-autonomous, somatic clone) PMID:1330482
- Pect: Pect<omb593> (adult stage, progressive, somatic clone, conditional) PMID:30737130
- Arpc1: Arpc1<Q25sd> (adult stage, somatic clone) PMID:21884694
- repo: repo<1> PMID:8834476; repo<1> PMID:7695904
- ValRS: ValRS<k14804> (somatic clone) PMID:26659849
- PIP82 (PIP82): PIP82<1bpΔ> PMID:32579558
- bif: bif<exon2del> (P-stage) PMID:39540276
- ben: ben<1> PMID:8394720
- milt: milt<EY14443> (somatic clone) PMID:26659849
- alc: alc<Δ12.125> (adult stage, somatic clone) PMID:18562613
- cno: cno<mis1> PMID:11151297
- Adar: Adar<5G1> (adult stage) PMID:32221286; Adar<1F1> PMID:10966106; Adar<1F4> PMID:10966106; 1 more
- Synj: Synj<1> (adult stage, somatic clone) PMID:28331029; Synj<e02597> (somatic clone) PMID:26659849
- lovit: lovit<1> (adult stage) PMID:31042461
- eggroll: eggroll<1> PMID:9382801
- dve: dve<BG02382> (somatic clone) PMID:26659849
- chn: chn<k04218> (somatic clone) PMID:26659849
- Gos28: Gos28<1> PMID:25261468
- Rab14: Rab14<CRISPR> PMID:33666175
- Vha100-1: Vha100-1<2> (adult stage, somatic clone) PMID:29742016; Vha100-1<1> (adult stage, somatic clone) PMID:29742016
- hpo: hpo<MGH1> (P-stage, somatic clone) PMID:12941274; hpo<MGH3> (P-stage, somatic clone) PMID:12941274
- ex: ex<MGH1> (pupal stage, somatic clone) PMID:17258190
- AP-2alpha: AP-2α<06694> (conditional, somatic clone) PMID:16835270
- EMC5: EMC5<G2> (somatic clone) PMID:31263175
- fbl: fbl<1> (adult stage) PMID:19602483
- rdgH: rdgH<2-4388> (progressive)
- inaC: inaC<2> PMID:16914683
- EMC3: EMC3<G7> (somatic clone) PMID:31263175; EMC3<G10> (somatic clone) PMID:31263175
- porin (porin): porin<k05123> (somatic clone) PMID:26659849
- Galphaq: Gαq<V303D> (adult stage) PMID:29158337; Gαq<961> (conditional) PMID:22389492; Gαq<1> (conditional) PMID:22389492
- Tsp42Ej: Tsp42Ej<1> PMID:14963491
- EndoA: EndoA<EP927> (somatic clone) PMID:12196570
- Rab30: Rab30<Gal4-KO> PMID:33666175
- rdgE: rdgE<1>
- Dbp21E2: Dbp21E2<1> (progressive, somatic clone) PMID:22794106
- LanB1: LanB1<KG03456> (P-stage, somatic clone) PMID:39226305
- fw (furrowed): fw<U2> PMID:9006078; fw<34e> PMID:9006078; fw<1> PMID:9006078
- inaD (inactivation no afterpotential D): inaD<P215> PMID:16914683
- Tbc1d22: Tbc1d22<46C> (adult stage, somatic clone - tissue specific) PMID:34469730; Tbc1d22<70A> (adult stage, somatic clone - tissue specific) PMID:34469730
- aux: aux<R927G> (adult stage) PMID:40178224
- cac: cac<F> (adult stage, somatic clone) PMID:28742085; cac<L13> PMID:9649530; cac<EE171> PMID:9649530; 7 more
- fusl: fusl<1> PMID:18385325
- comt (comatose): comt<4> (heat sensitive) PMID:9728921; comt<1> (heat sensitive) PMID:9728921; comt<6> PMID:9728921
- PIP5K59B: PIP5K59B<18> PMID:35277468
- eyg: eyg<P20MD1> (somatic clone) PMID:14702038
- fzr: fzr<B> (adult stage, somatic clone - tissue specific) PMID:34788397; fzr<A> (adult stage, somatic clone - tissue specific) PMID:34788397
- e: e<11> PMID:15878647; e<mCherry.X> (adult stage) PMID:36288320
- Nhe2: Nhe2<null> PMID:25793441
- Idh3a: Idh3a<2> (somatic clone - tissue specific) PMID:29281828; Idh3a<4> (somatic clone - tissue specific) PMID:29281828; Idh3a<3> (somatic clone - tissue specific) PMID:29281828; 1 more
- bmm: bmm<1> (adult stage) PMID:34788284
- fur: fur<1> PMID:1653316
- rdgB: rdgB<T59E.ninaE> PMID:9334340; rdgB<9> (conditional) PMID:25633995; rdgB<9> PMID:15883198; 16 more
- Su(rdgB)116 (Su(rdgB)116): Su(rdgB)116<116> PMID:9927463
- SdhA: SdhA<1110> (somatic clone) PMID:18599508
- ebi: ebi<k16213> (progressive, somatic clone, conditional) PMID:22666340; ebi<1-334.GMR> (progressive) PMID:22666340
- Rab27: Rab27<Gal4-KO> PMID:33666175
- EMC1: EMC1<1> (somatic clone) PMID:31263175
- Hip14: Hip14<2> (somatic clone) PMID:18158335; Hip14<1> (somatic clone) PMID:18158335; Hip14<3> (somatic clone) PMID:18158335; 1 more
- sdk: sdk<Δ15> (pupal stage) PMID:31353315; sdk<MB05054> (pupal stage) PMID:31353315; sdk<MB05054> (cell autonomous, pupal stage, somatic clone) PMID:31353315
- Ret (Ret oncogene): Ret<MEN2A.GMR> PMID:24676055
- Vha68-1: Vha68-1<1> (adult stage, somatic clone) PMID:29742016
- Tace (tace): Tace<1> PMID:32715522
- ninaC: ninaC<5> PMID:15233920
- dpp: dpp<hr4> (heat sensitive) PMID:9053331; dpp<hr56> (heat sensitive) PMID:9053331; dpp<d-blk> PMID:9216060
- PAPLA1: PAPLA1<2-1397> (progressive)
- DCTN2-p50: DCTN2-p50<k16109> (somatic clone) PMID:26659849
- Xport-B: Xport-B<ΔB> PMID:26456832
- sv: sv<spa-p65> PMID:12690448
- Culd: Culd<e01982> (adult stage) PMID:26598556
- Atg7: Atg7<d4> (adult stage, somatic clone - tissue specific) PMID:32165611
- rg: rg<γ6> PMID:12072466
- pn: pn<2> (progressive) PMID:25648146
- dup: dup<k03308> (somatic clone) PMID:26659849
- Scox: Scox<EY05333> (somatic clone) PMID:26659849
- Uba1: Uba1<B2> (P-stage, somatic clone) PMID:18820468
- w: w<1> PMID:29354028; w<1118> (conditional) PMID:20861315; w<1118> PMID:29354028
- Cyfip: Cyfip<85.1> (pharate adult stage, somatic clone) PMID:21884694
- ifc: ifc<KG00418> (somatic clone) PMID:26659849; ifc<KO> (adult stage, progressive, somatic clone, conditional) PMID:28507162
- Dronc (Death regulator Nedd2-like caspase): Dronc<GMR.PH> PMID:10825159; Dronc<GMR.PH> PMID:16887831
- Vps29: Vps29<1> (adult stage, somatic clone) PMID:32286230; Vps29<1> (adult stage) PMID:32286230
- rdgB::Rnor\Pitpna: rdgB::Rnor\Pitpna<ninaE.PM> PMID:9334340
- Dg: Dg<O86> (P-stage, somatic clone) PMID:39226305
- ro: ro<hs.PII> PMID:1974228; ro<hs.PI> PMID:1974228
- Rho1 (Rho1): Rho1<GMR.PH> PMID:11744702; Rho1<GMR.PH> PMID:9428514
- Fmr1: Fmr1<sev.PW> PMID:15621528
- spin: spin<N> (somatic clone) PMID:15998804
- gfzf: gfzf<541> (somatic clone) PMID:31101394
- aln: aln<1> (adult stage, light conditional) PMID:37217484; aln<2> (adult stage, light conditional) PMID:37217484; aln<Δ-Gal4> (adult stage, light conditional) PMID:37217484
- Hdc: Hdc<JK910> PMID:8096176; Hdc<P218> PMID:8096176; Hdc<P217> PMID:8096176; 1 more
- iPLA2-VIA (calcium-independent phospholipase A2 VIA): iPLA2-VIA<Δ192> (progressive) PMID:29909971; iPLA2-VIA<Δ174> (progressive) PMID:29909971; iPLA2-VIA<EY05103> (progressive) PMID:26001724
- ninaE (neither inactivation nor afterpotential E): ninaE<G69D> PMID:33137101; ninaE<D1> PMID:21693198; ninaE<318> PMID:22099462; 14 more
- Cnx99A: Cnx99A<1> (conditional) PMID:16423697
- Pld: Pld<null> PMID:15883198; Pld<3.1> (adult stage, progressive, conditional) PMID:27848911
- ey: ey<2> PMID:16780828
- Xport-A: Xport-A<1> PMID:26456832
- tadr: tadr<2> PMID:35229720
- Mmp2 (Matrix metalloproteinase 2): Mmp2<DG24601> (somatic clone) PMID:26659849
- crb: crb<11A22> (cell autonomous, conditional, somatic clone) PMID:12361571
- Dredd: Dredd<B118> (conditional) PMID:22328149
- ec (echinus): ec<3c3> (pupal stage) PMID:17612403; ec<RNAi.SF1.GMR> (pupal stage) PMID:17612403; ec<1> (pupal stage) PMID:17612403; 3 more
- Rac2: Rac2<Δ> PMID:20176938
- snRNP-U1-70K: snRNP-U1-70K<2> PMID:31597093
- Nrd1: Nrd1<Q376X> (adult stage, somatic clone) PMID:28017472; Nrd1<R540X> (adult stage, somatic clone) PMID:28017472; Nrd1<W369X> (adult stage, somatic clone) PMID:28017472; 1 more
- EMC2A: EMC2A<1> (somatic clone) PMID:31263175
- sqh (spaghetti squash): sqh<AX3> (pupal stage, somatic clone) PMID:31353315
- sky: sky<2> (progressive, somatic clone) PMID:25422373
- lz: lz<77a7> PMID:8923295; lz<38.71> PMID:8923295; lz<34> PMID:8923295; 3 more
- abs: abs<E2> PMID:10704843; abs<45LR7> PMID:10704843
- Npc1a (Niemann-Pick type C-1a): Npc1a<1> (adult stage) PMID:18579730
- drosha (drosha): drosha<W1123X> (adult stage, somatic clone - tissue specific) PMID:35405010
- klar: klar<marb-FQ19> PMID:7956836; klar<marb-CD4> PMID:7956836; klar<marb-FN1> PMID:7956836; 1 more
- aos: aos<W11> PMID:7893601; aos<A254Δ15> PMID:7893601; aos<p2> PMID:8834476; 1 more
- CG16935: Mecr<LL04663> (adult stage, somatic clone - tissue specific) PMID:37653044
- gl: gl<3> PMID:26952983; gl<60j> PMID:8426235; gl<none>; 4 more
- rdgC: rdgC<306> (conditional) PMID:23754968
- pnut: pnut<XP> PMID:35277468
- l(1)TK136: l(1)TK136<1> PMID:1516819
- grnd: grnd<MI05292> PMID:32715522
- Dlish: Dlish<04> PMID:27692068
- Lis-1: Lis-1<k13209> (somatic clone) PMID:26659849
- rdgG: rdgG<1>
- prg: prg<3> (somatic clone) PMID:28011160
- kibra: kibra<4> (pupal stage, somatic clone) PMID:20159600; kibra<Δ32> (pupal stage, somatic clone); kibra<Δ32> (pupal stage, somatic clone) PMID:20159599
- loqs: loqs<f00791> (conditional) PMID:22343898
- rdgI: rdgI<2-4316> (progressive)
- shi: shi<1> PMID:9728921
- Pph13: Pph13<hazy> PMID:12900454
- Sms: Sms<e00382> (adult stage) PMID:29097652
- arm: arm<act.hs.2sev> (somatic clone) PMID:9502723
- E(rst)E370 (E(rst)E370): E(rst)E370<E370> PMID:10978286
- ArfGAP3: ArfGAP3<e01250> PMID:21976699
- Tsc1: Tsc1<unspecified> (pupal stage, somatic clone) PMID:11348591
- Cdc42: Cdc42<4> (somatic clone) PMID:22007130
- mew (multiple edematous wings): mew<81> PMID:8674437; mew<498> (somatic clone) PMID:8674437; mew<M6> (somatic clone) PMID:8674437
- trp: trp<9> (conditional) PMID:22099462; trp<1> (conditional) PMID:23754968; trp<P365> PMID:15694324; 4 more
- Rab3: Rab3<rup> PMID:33666175
- rdgD (retinal degeneration D): rdgD<DM5> PMID:1634999
- norpA: norpA<EE5> (progressive, conditional) PMID:22328149; norpA<P24> (conditional) PMID:25633995; norpA<P24> (conditional) PMID:23754968; 10 more
- spi: spi<SCP2> PMID:7833285; spi<SCP1> PMID:7833285
- Rab26: Rab26<CRISPR> PMID:33666175
- osa: osa<1946> (somatic clone) PMID:11063695; osa<2791> (somatic clone) PMID:11063695; osa<308> (somatic clone) PMID:11063695; 3 more
- pwn: pwn<14S7> PMID:12801644
- drpr: drpr<Δ5> PMID:25111228
- Rab19 (Rab19): Rab19<Gal4-KO> PMID:33666175
- wg: wg<Act5C.PS> (somatic clone) PMID:14602079
- so: so<1> PMID:16780828
- ACOX1: Acox1<CR00998-TG4.1> PMID:32169171
- ninaA: ninaA<3> (conditional) PMID:16423697
- Tps1 (Trehalose-6-phosphate synthase 1): Tps1<k08903> (somatic clone) PMID:26659849
- CG8176: Sgip1<KO-WS> (adult stage) PMID:39332416
- Mi-2: Mi-2<unspecified> (somatic clone) PMID:15965261
- Atxn7: Atxn7<KG02020> PMID:24493646
- rdgA (retinal degeneration A): rdgA<2> (cell autonomous, somatic clone) PMID:139462; rdgA<1> (progressive) PMID:26659849; rdgA<2> PMID:139462; 6 more
- Ubqn: Ubqn<1> (adult stage, progressive) PMID:30804504; Ubqn<1> (adult stage, progressive, somatic clone) PMID:30804504; Ubqn<1> (adult stage, somatic clone) PMID:30804504
- Atg6: Atg6<1> (adult stage, somatic clone - tissue specific) PMID:32165611
- elav: elav<5> PMID:8994828; elav<edr> PMID:8994828
- EMC8-9: EMC8-9<1> (somatic clone) PMID:31263175
- Syx1A (Syntaxin 1A): Syx1A<3-69> PMID:9728921
- bgm: bgm<1> PMID:10373116; bgm<1> PMID:26893370; bgm<1> PMID:29739804
- egr: egr<1> PMID:32715522
- Rab6: Rab6<ninaE.PS> PMID:9685396; Rab6<EP2397> (somatic clone) PMID:26659849; Rab6<N125I.ninaE> PMID:9685396
- roh (reduction of Rh1): roh<EY04039> (somatic clone) PMID:26659849
- EMC7 (ER membrane protein complex subunit 7): EMC7<1> (somatic clone) PMID:31263175
- wcy: wcy<A> (adult stage, somatic clone) PMID:26812014
- Vps35: Vps35<MH20> (adult stage) PMID:32286230; Vps35<MH20> (adult stage, somatic clone) PMID:32286230
- BicD: BicD<r5> PMID:19515976
- Arr2: Arr2<5> PMID:11086989; Arr2<5> PMID:10339543; Arr2<S366A> PMID:10339543; 12 more
- arr: arr<2> (ectopic) PMID:9502723; arr<2> (somatic clone) PMID:9502723
- Drice: Drice<C1> (pupal stage, somatic clone) PMID:26542461; Drice<C2> (pupal stage, somatic clone) PMID:26542461; Drice<Δ1> PMID:16887831
- EMC4: EMC4<1> (somatic clone) PMID:31263175
- eya (eyes absent): eya<2> PMID:16780828
- RabX6: RabX6<Gal4-KO> PMID:33666175
- N: N<fa-3> (cell autonomous, somatic clone) PMID:1900884; N<fa-fx> (cell autonomous, somatic clone) PMID:1900884; N<fa-1> (somatic clone) PMID:1900884
- hrp: hrp<1>
- Opl: Opl<SC1> PMID:8846898
- rdx: rdx<5> PMID:16651542
- hll: hll<1> PMID:26893370
- mir-210: mir-210<Δ130> (adult stage) PMID:32913227; mir-210<ΔSeed> PMID:30670478; mir-210<Δ> PMID:30670478; 1 more
- t: t<8> (adult stage)
- Atg18a: Atg18a<KG03090> (adult stage, somatic clone - tissue specific) PMID:32165611
- Opa1 (Optic atrophy 1): Opa1<EY09863> (somatic clone) PMID:26659849
- EMC6: EMC6<N10> (somatic clone) PMID:31263175

Identifier: FBbt:00004200
Parent terms: is a portion of tissue; part of eye; part of adult peripheral nervous system
Child terms with annotated genes: pigment cell (275); ommatidium (655); interommatidial cell (80); retinal pigment granule (4); dorsal rim area (5)
